interfollicular epidermis
Mus musculus, Alliance of Genome Resources curated wild-type expression

Identifier: EMAPA:38232
Parent terms: part of epidermis
Aspect: anatomical structure

Genes expressed here (11):
- Cyfip2 (cytoplasmic FMR1 interacting protein 2): (TS22, RT-PCR) PMID:37318953
- Btg1 (BTG anti-proliferation factor 1): (TS22, RT-PCR) PMID:37318953
- Snai2 (snail family zinc finger 2): (TS27, immunohistochemistry) PMID:20147965; (TS28, immunohistochemistry) PMID:20147965
- Ptgs1 (prostaglandin-endoperoxide synthase 1): (TS28, immunohistochemistry) PMID:14632179
- Ptgs2 (prostaglandin-endoperoxide synthase 2): (TS28, immunohistochemistry) PMID:14632179
- Prss8 (serine protease 8 (prostasin)): (TS28, immunohistochemistry) PMID:16980306
- Pdzd2 (PDZ domain containing 2): (TS22, RT-PCR) PMID:37318953
- Myc (Myc proto-oncogene, bHLH transcription factor): (TS26, immunohistochemistry) PMID:21621827
- St14 (suppression of tumorigenicity 14 (colon carcinoma)): (TS28, knock-in reporter) PMID:16980306; (TS27, knock-in reporter) PMID:16980306
- Fn1 (fibronectin 1): (TS22, RNA in situ) PMID:16911276
- Stxbp6 (syntaxin binding protein 6 (amisyn)): (TS22, RT-PCR) PMID:37318953
